# D-tyrosyl-tRNA(Tyr) deacylase activity

Organism: Escherichia coli K-12
Source: Gene Ontology annotations
Aspect: molecular function
Evidence codes: EXP inferred from experiment; IBA biological aspect of ancestor; IDA direct assay; IEA electronic annotation

Catalysis of the reaction: D-tyrosyl-tRNATyr + H2O = D-tyrosine + tRNATyr. Removal of a D-tyrosine from a charged tRNA(Tyr).

Genes annotated directly (1):
- dtd (D-aminoacyl-tRNA deacylase): enables, IDA PMID:10383414; EXP PMID:24302572; EXP PMID:27224426; EXP PMID:4292198; 2 more

Identifier: GO:0051500
Parent terms: is a D-aminoacyl-tRNA deacylase activity
